microRNA: rno-miR-664-2-5p
Species: Rattus norvegicus
Database: miRDB v6.0
Method: targets predicted by MirTarget, scored from 50 to 100; a score above 80 is most likely real

Predicted targets, score 80 to 90 (26):
- Ankrd1 (ankyrin repeat domain 1)
- Crem (cAMP responsive element modulator)
- Dgkb (diacylglycerol kinase, beta)
- Efemp1 (EGF-like fibulin extracellular matrix protein 1)
- Ehd2 (EH-domain containing 2)
- Epb41l1 (erythrocyte membrane protein band 4.1-like 1)
- Gpx7 (glutathione peroxidase 7)
- Igf2bp2 (insulin-like growth factor 2 mRNA binding protein 2)
- Klf6 (KLF transcription factor 6)
- Lmln (leishmanolysin like peptidase)
- Mal (mal, T-cell differentiation protein)
- Med26 (mediator complex subunit 26)
- Mpzl2 (myelin protein zero-like 2)
- Ndst1 (N-deacetylase and N-sulfotransferase 1)
- Phb1 (prohibitin 1)
- Plppr2 (phospholipid phosphatase related 2)
- Ppp1cb (protein phosphatase 1 catalytic subunit beta)
- Ptk2b (protein tyrosine kinase 2 beta)
- Sarm1 (sterile alpha and TIR motif containing 1)
- Smpd3 (sphingomyelin phosphodiesterase 3)
- Spata25 (spermatogenesis associated 25)
- Tmem164 (transmembrane protein 164)
- Tut4 (terminal uridylyl transferase 4)
- Usp49 (ubiquitin specific peptidase 49)
- Vcan (versican)
- Zc3h18 (zinc finger CCCH-type containing 18)

Predicted targets, score 90 to 100 (10):
- Efnb3 (ephrin B3)
- Tp53inp1 (tumor protein p53 inducible nuclear protein 1)
- Rere (arginine-glutamic acid dipeptide repeats)
- Tmem129 (transmembrane protein 129, E3 ubiquitin ligase)
- Rims1 (regulating synaptic membrane exocytosis 1)
- Arhgap35 (Rho GTPase activating protein 35)
- Srd5a2 (steroid 5 alpha-reductase 2)
- St6galnac6 (ST6 N-acetylgalactosaminide alpha-2,6-sialyltransferase 6)
- Laptm5 (lysosomal protein transmembrane 5)
- Srf (serum response factor)

Transcript models since retired from RefSeq, score 80 or more (1):
NM_001105789
